nuclear export
Homo sapiens, Harmonizome dataset GO Biological Process Annotations 2023

The directed movement of substances out of the nucleus. (Gene Ontology, GO_0051168)

Link: http://amigo.geneontology.org/amigo/term/GO_0051168
Set type: biological process
Association: gene-biological process associations from curated gene annotations
Measurement: association by literature curation

Genes (50):
- ALYREF (Aly/REF export factor)
- ANKLE1 (ankyrin repeat and LEM domain containing 1)
- ATXN1 (ataxin 1)
- CALR (calreticulin)
- CCHCR1 (coiled-coil alpha-helical rod protein 1)
- CDKN1B (cyclin dependent kinase inhibitor 1B)
- CHP1 (calcineurin like EF-hand protein 1)
- CSE1L (chromosome segregation 1 like)
- DDX39A (DExD-box helicase 39A)
- DDX39B (DExD-box helicase 39B)
- DESI1 (desumoylating isopeptidase 1)
- EGR2 (early growth response 2)
- HNRNPA1 (heterogeneous nuclear ribonucleoprotein A1)
- LSG1 (large 60S subunit nuclear export GTPase 1)
- MALT1 (MALT1 paracaspase)
- NEMF (nuclear export mediator factor)
- NPAP1 (nuclear pore associated protein 1)
- NUP153 (nucleoporin 153)
- NUP155 (nucleoporin 155)
- NUP188 (nucleoporin 188)
- NUP214 (nucleoporin 214)
- NUP42 (nucleoporin 42)
- NUP62 (nucleoporin 62)
- NUP98 (nucleoporin 98 and 96 precursor)
- NUTF2 (nuclear transport factor 2)
- PKD1 (polycystin 1, transient receptor potential channel interacting)
- POM121 (POM121 transmembrane nucleoporin)
- POM121B (POM121 transmembrane nucleoporin B (pseudogene))
- POM121C (POM121 transmembrane nucleoporin C)
- POM121L2 (POM121 transmembrane nucleoporin like 2)
- RAE1 (ribonucleic acid export 1)
- RAN (RAN, member RAS oncogene family)
- RANBP17 (RAN binding protein 17)
- RANBP2 (RAN binding protein 2)
- RANBP3 (RAN binding protein 3)
- RANBP3L (RAN binding protein 3 like)
- RANGAP1 (Ran GTPase activating protein 1)
- RITA1 (RBPJ interacting and tubulin associated 1)
- SMURF1 (SMAD specific E3 ubiquitin protein ligase 1)
- STRADA (STE20 related adaptor alpha)
- STRADB (STE20 related adaptor beta)
- TGFB1 (transforming growth factor beta 1)
- TPR (translocated promoter region, nuclear basket protein)
- UBE2I (ubiquitin conjugating enzyme E2 I)
- WASHC4 (WASH complex subunit 4)
- XPO1 (exportin 1)
- XPO4 (exportin 4)
- XPO5 (exportin 5)
- XPO6 (exportin 6)
- XPO7 (exportin 7)
